GO term: membrane attack complex
Species: Danio rerio
Database: Gene Ontology annotations
Description: A protein complex produced by sequentially activated components of the complement cascade inserted into a target cell membrane and forming a pore leading to cell lysis via ion and water flow.
Identifier: GO:0005579
Synonyms: MAC; TCC; terminal complement complex
Parent terms: is a pore complex; is a plasma membrane protein complex
Aspect: cellular component
Evidence codes: IBA biological aspect of ancestor; IEA electronic annotation

Genes annotated directly: part of, IEA; IBA (6):
- c8b (complement C8 beta chain)
- c9 (complement C9)
- c7b (complement C7b)
- c6.1 (complement component 6, duplicate 1)
- c6.2 (complement C6, tandem duplicate 2)
- c7a (complement C7a)

Genes annotated directly: part of, IEA (4):
- c7bl (complement component 7b, like)
- prf1.7 (perforin 1.7)
- prf1.8 (perforin 1.8)
- prf1.9 (perforin 1.9)
